# autosomal recessive intellectual developmental disorder 74

Organism: Rattus norvegicus
Source: Alliance of Genome Resources disease annotations
Evidence codes: IEA electronic annotation

An autosomal recessive intellectual developmental disorder that is characterized by intellectual impairment, macrocephaly, and dysmorphic features and that has material basis in homozygous mutation in the APC2 gene on chromosome 19p13.3 Epilepsy with eyelid myoclonus has also been reported.

Associated genes (1):
- Apc2 (APC regulator of WNT signaling pathway 2): implicated via orthology, IEA based on APC2 (Hsa)

Identifier: DOID:0081218
Synonyms: MRT74; SOTOS3; Sotos syndrome 3
Parent terms: is a autosomal recessive intellectual developmental disorder
